PTPN11
Homo sapiens, Harmonizome dataset MSigDB Cancer Gene Co-expression Modules

protein tyrosine phosphatase, non-receptor type 11. The protein encoded by this gene is a member of the protein tyrosine phosphatase (PTP) family. PTPs are known to be signaling molecules that regulate a variety of cellular processes including cell growth, differentiation, mitotic cycle, and oncogenic transformation. This PTP contains two tandem Src homology-2 domains, which function as phospho-tyrosine binding domains and mediate the interaction of this PTP with its substrates. This PTP is widely expressed in most tissues and plays a regulatory role in various cell signaling events that are important for a diversity of cell functions, such as mitogenic activation, metabolic control, transcription regulation, and cell migration. Mutations in this gene are a cause of Noonan syndrome as well as acute myeloid leukemia. Two transcript variants encoding different isoforms have been found for this gene. [provided by RefSeq, May 2012] (NCBI Entrez Gene Database, 5781)

Link: http://www.broadinstitute.org/gsea/msigdb/cards/MORF_PTPN11
Set type: co-expressed gene
Association: gene-gene associations by co-expression of genes across collections of microarray samples
Measurement: gene expression by microarray or RNA-seq

Genes (108):
- ACOT13 (acyl-CoA thioesterase 13)
- ACOT7 (acyl-CoA thioesterase 7)
- AKR7A2 (aldo-keto reductase family 7 member A2)
- ANP32A (acidic nuclear phosphoprotein 32 family member A)
- ATP5MC3 (ATP synthase membrane subunit c locus 3)
- ATP5PF (ATP synthase peripheral stalk subunit F6)
- ATP5PO (ATP synthase peripheral stalk subunit OSCP)
- BAZ1B (bromodomain adjacent to zinc finger domain 1B)
- BUB3 (BUB3 mitotic checkpoint protein)
- CBFB (core-binding factor subunit beta)
- CCT5 (chaperonin containing TCP1 subunit 5)
- CCT8 (chaperonin containing TCP1 subunit 8)
- CDC123 (cell division cycle 123)
- CDK4 (cyclin dependent kinase 4)
- CHERP (calcium homeostasis endoplasmic reticulum protein)
- CSNK2B (casein kinase 2 beta)
- CYCS (cytochrome c, somatic)
- DDX1 (DEAD-box helicase 1)
- DDX19A (DEAD-box helicase 19A)
- DDX19B (DEAD-box helicase 19B)
- DHX16 (DEAH-box helicase 16)
- DNAJC9 (DnaJ heat shock protein family (Hsp40) member C9)
- DR1 (down-regulator of transcription 1)
- EID1 (EP300 interacting inhibitor of differentiation 1)
- EIF3B (eukaryotic translation initiation factor 3 subunit B)
- FEN1 (flap structure-specific endonuclease 1)
- G3BP2 (G3BP stress granule assembly factor 2)
- GMPS (guanosine monophosphate synthase)
- H2AZ1 (H2A.Z variant histone 1)
- HAT1 (histone acetyltransferase 1)
- HCCS (holocytochrome c synthase)
- HDDC2 (HD domain containing 2)
- HNRNPR (heterogeneous nuclear ribonucleoprotein R)
- HSPA9 (heat shock protein family A (Hsp70) member 9)
- IFRD1 (interferon related developmental regulator 1)
- ILF3 (interleukin enhancer binding factor 3)
- IRAK1 (interleukin 1 receptor associated kinase 1)
- KHSRP (KH-type splicing regulatory protein)
- KIDINS220 (kinase D interacting substrate 220)
- KIF11 (kinesin family member 11)
- LAGE3 (L antigen family member 3)
- LARP1 (La ribonucleoprotein 1, translational regulator)
- LMNB2 (lamin B2)
- LSM4 (LSM4 homolog, U6 small nuclear RNA and mRNA degradation associated)
- MAGOH (mago homolog, exon junction complex subunit)
- MAPRE1 (microtubule associated protein RP/EB family member 1)
- MCM6 (minichromosome maintenance complex component 6)
- MFAP1 (microfibril associated protein 1)
- MOGS (mannosyl-oligosaccharide glucosidase)
- MPV17 (mitochondrial inner membrane protein MPV17)
- MRFAP1L1 (Morf4 family associated protein 1 like 1)
- MTDH (metadherin)
- NAA10 (N-alpha-acetyltransferase 10, NatA catalytic subunit)
- NARS1 (asparaginyl-tRNA synthetase 1)
- NDC80 (NDC80 kinetochore complex component)
- NDUFB3 (NADH:ubiquinone oxidoreductase subunit B3)
- NDUFC1 (NADH:ubiquinone oxidoreductase subunit C1)
- NDUFS3 (NADH:ubiquinone oxidoreductase core subunit S3)
- NDUFS4 (NADH:ubiquinone oxidoreductase subunit S4)
- NDUFS6 (NADH:ubiquinone oxidoreductase subunit S6)
- NDUFS8 (NADH:ubiquinone oxidoreductase core subunit S8)
- NDUFV1 (NADH:ubiquinone oxidoreductase core subunit V1)
- NDUFV2 (NADH:ubiquinone oxidoreductase core subunit V2)
- NHP2 (NHP2 ribonucleoprotein)
- NSDHL (NAD(P) dependent 3-beta-hydroxysteroid dehydrogenase NSDHL)
- NUP205 (nucleoporin 205)
- PARK7 (Parkinsonism associated deglycase)
- PDIA6 (protein disulfide isomerase family A member 6)
- PMEL (premelanosome protein)
- PPID (peptidylprolyl isomerase D)
- PPM1G (protein phosphatase, Mg2+/Mn2+ dependent 1G)
- PRRC2C (proline rich coiled-coil 2C)
- PTGES3 (prostaglandin E synthase 3)
- PTPN11 (protein tyrosine phosphatase non-receptor type 11)
- R3HDM1 (R3H domain containing 1)
- RAD1 (RAD1 checkpoint DNA exonuclease)
- RAD23A (RAD23 nucleotide excision repair protein A)
- RBM14 (RNA binding motif protein 14)
- RFC2 (replication factor C subunit 2)
- RMND5A (required for meiotic nuclear division 5 homolog A)
- SCAMP3 (secretory carrier membrane protein 3)
- SDHB (succinate dehydrogenase complex iron sulfur subunit B)
- SET (SET nuclear proto-oncogene)
- SF3B2 (splicing factor 3b subunit 2)
- SLBP (stem-loop histone mRNA binding protein)
- SLC1A5 (solute carrier family 1 member 5)
- SMC3 (structural maintenance of chromosomes 3)
- SNRPA1 (small nuclear ribonucleoprotein polypeptide A')
- SNRPD3 (small nuclear ribonucleoprotein D3 polypeptide)
- SOD1 (superoxide dismutase 1)
- SRSF1 (serine and arginine rich splicing factor 1)
- SRSF9 (serine and arginine rich splicing factor 9)
- SSBP1 (single stranded DNA binding protein 1)
- TARDBP (TAR DNA binding protein)
- TARS1 (threonyl-tRNA synthetase 1)
- THAP11 (THAP domain containing 11)
- TOMM70 (translocase of outer mitochondrial membrane 70)
- TRIM28 (tripartite motif containing 28)
- UBE2N (ubiquitin conjugating enzyme E2 N)
- UCHL3 (ubiquitin C-terminal hydrolase L3)
- UPF3A (UPF3A regulator of nonsense mediated mRNA decay)
- UTP3 (UTP3 small subunit processome component)
- VAMP7 (vesicle associated membrane protein 7)
- VBP1 (VHL binding protein 1)
- VDAC1 (voltage dependent anion channel 1)
- VDAC2 (voltage dependent anion channel 2)
- VPS26A (VPS26 retromer complex component A)
- XPOT (exportin for tRNA)
